Organism: Homo sapiens
Source: DGIdb

Targets (7):
- BAZ2B (bromodomain adjacent to zinc finger domain 2B): DTC
- CBX1 (chromobox 1): DTC
- EHMT2 (euchromatic histone lysine methyltransferase 2): DTC
- GMNN (geminin DNA replication inhibitor): DTC
- HTT (huntingtin): DTC
- KDM4A (lysine demethylase 4A): DTC
- SMAD3 (SMAD family member 3): DTC

Compound: GNF-PF-1319
